# EGR4 (early growth response 4)

Organism: Homo sapiens
Source: ChEA3 tissue library, all tissues
Content: genes co-expressed with the factor in samples of this tissue

Co-expressed genes (300):
GCG GPR6 CHGB ARC TTR CYSTM1 TM4SF4 MBOAT4 BTBD8 SCG5 CRYBA2 PEMT BTG2 CPE NKX2-2 SSR4 NEUROD1 LRRTM1 KCNIP1 SCGN LOXL4 TMEM176B UCN3 NPAS4 RFX6
DUS4L SLC30A8 SLC7A8 RP11-447L10.1 FXYD6-FXYD2 PCSK2 TMEM61 TCEANC RNASEK QPCT CADPS SAR1B ARFGEF3 SCGB2A1 SYNGR4 EGR1 NR4A1 RAB3B NAA20 EGR3 SCG3 RP11-332L8.1 CD99 SMIM22 ZNF211
RP11-436J20.1 FAM220CP SNRPN SCG2 INHBB RGS4 RIMBP2 GPX3 TTC8 HMGCLL1 MFSD11 JAKMIP2 CFC1 HERPUD1 NRSN2 PTPRN SEC11C IHH FXYD2 ELL2 CNNM1 PRXL2C PCDHB14 ELAPOR1 CNTN4
FEV RGPD5 BEX1 ERLN PIGP GAD2 COA3 PHAF1 AGBL3 PHKG1 GCH1 ATOH7 ERO1B SP4 FAP CBX6 CDH10 PDK4 ARR3 RP11-731D1.1 TMEM59 RP4-607J2.1 KRT222 GDA HEPACAM2
KRT40 ARHGAP1 PARM1 TMEM14A CHRM4 MTMR7 MYO3A GPR119 RP11-460G11.2 RP11-1074O12.1 PER2 KCNK16 SERTM1 KBTBD3 GC OCLN COQ8B ABCC8 PTPRN2 PNPLA8 TMEM236 SLC35F3 RP11-385J1.3 PAPSS2 NCMAP
SYT4 TMEM176A AMER3 PTPRT SLC7A14 PTCHD3P1 RP11-228M15.1 CEP126 RIN2 RGPD6 WNT4 BEX2 DEPP1 ST8SIA3 TSPAN7 CXADRP1 SEC14L5 SST SYCE3 C2CD4B CSGALNACT1 CACUL1 C1QL2 NAT16 RP11-5A11.1
SLC38A4 EMILIN3 RNASEK-C17orf49 HIGD1A PDE3B TSPYL1 CTC-260F20.3 GLS RAB41 NEURL1 MPC2 DNAJC12 REM2 PPA2 LCLAT1 RP4-657E11.10 RPS3P1 ATP6V1D CPNE8 AKAIN1 STMN4 ARX CYP4V2 CD63 LGALSL
CACNB2 SERTAD1 AC073135.3 SIM1 QRFPR RP4-809F18.1 SUSD4 ISL1 RP3-412A9.12 HSD17B14 FAR2P2 TENT5A UNC80 B3GNT9 ZDHHC2 PALS2 NDUFB10P2 MCOLN3 RCAN3 ZKSCAN1 ABCA5 A1CF MRLN KBTBD6 BDP1
MIDEAS RP11-465B22.3 EYA3 SLC29A4 CADM1 ADGRG2 EGR2 FGF12 PAM SSTR3 SGK2 LOXHD1 KCNA5 GNAI1 TMED4 ZNF331 USH1C TPD52 SPCS1 PLCXD3 F10 ALDH1A1 MRAP2 AC138517.6 ZNF177
TSPYL4 MIA2 DUSP10 SLC2A13 VWA5B2 SNX18P1Y FBXO41 SYT17 FAM174B NEBL PAK6 KCNC4 CCDC186 SLC35G2 SMIM24 ANKRD26P4 C11orf52 HADHAP1 RAB3C NOL4 WFS1 SNX24 SPINK1 DUSP8 TLE2
IRX2-DT ZNF555 WSB2 RAB11A SOWAHA GRM5 DYNLT3 MTND5P9 CTC-326K19.6 ZXDA GIPR DET1 SSR1 GSC ACTG1P3 PUS3 RHBDD2 RP11-402P6.9 MARVELD2 TNMD TMEM200A CNTN1 RP11-234B24.6 SERPINI1 SLC6A17
GNG4 SLC16A12 SLC36A4 KIAA0319 KLF10 DHPS RIMS2 PCDHB4 RWDD2B BTF3L4P2 DOP1A SLC47A1 RP11-745A24.2 CHST1 FOS KLHL3 CTC-421K24.1 LRP11 GSTO2 SPRYD3 BMS1P9 RIPPLY2 TECRP1 SEC22B ENAM
